# distal tip cell reflex failure

Organism: Caenorhabditis elegans
Source: WormBase phenotype annotations

A migrating distal tip cell (DTC) fails to follow the stereotypical path. In C. elegans this path is U-shaped and results in the formation of reflexed gonadal arm.

Genes whose perturbation gives this phenotype (6):
- ced-10 (Ras-related protein ced-10): (allele) WBPaper00003948
- ced-2 (Cell death abnormality protein 2;SH3 domain-containing protein): (allele) WBPaper00003948
- ced-5 (Dedicator of cytokinesis protein 1): (allele) WBPaper00003948
- daf-12 (Nuclear hormone receptor HR3;Nuclear hormone receptor family member daf-12): (allele) WBPaper00024451; (allele) WB:WBVar00241534
- daf-9 (3-ketosteroid oxygenase;Cytochrome P450): (allele) WBPaper00005086; (allele) WBPaper00024451
- din-1 (Daf-12-interacting protein 1): (allele) WBPaper00024451

Identifier: WBPhenotype:0000301
Parent terms: is a distal tip cell migration variant
